regulation of establishment of cell polarity (GO:2000114)
Caenorhabditis elegans, WormEnrichr library GO Biological Process AutoRIF Predicted zscore

Set type: genes predicted for the term from their co-expression with genes already linked to it

Genes (200):
W03G11.4, M02E1.1, abts-3, tax-6, pitp-1, C29H12.6, zag-1, egl-8, zoo-1, lev-10, hlb-1, egl-2, cdh-1, hif-1, dyn-1, zfp-1, daf-4, mef-2, F32B5.7, ctbp-1, unc-16, unc-14, unc-10, ajm-1, kin-29,
ZK287.1, ptl-1, dgk-3, cdka-1, R04E5.8, let-526, frm-7, rga-9, Y64G10A.7, mca-3, unc-103, K05F1.6, plc-1, W06H8.6, rimb-1, unc-79, wdfy-3, mpz-1, unc-2, plx-2, unc-49, zfh-2, apa-2, egl-30, DH11.5,
jac-1, spc-1, nhr-88, ephx-1, dnbp-1, unc-11, hda-4, rig-3, nlg-1, F26F12.3, spv-1, dyc-1, C24A8.6, daf-5, nhr-1, shn-1, gpcp-1, H11E01.3, unc-13, T04C9.1, gfrl-1, F28E10.1, jnk-1, unc-80, nkb-1,
unc-26, unc-41, tub-2, gbb-1, rbf-1, kin-2, tag-278, frm-3, nrx-1, bug-1, fmil-1, mig-38, egl-10, dlk-1, cfi-1, ida-1, pde-3, aex-3, jph-1, F07C6.4, miz-1, lgc-39, trp-2, mfsd-6, H10E21.5,
twk-2, ptp-1, lec-3, F28C1.3, B0198.3, kcc-2, ccb-1, dgk-1, rbc-1, unc-36, deb-1, F54E4.3, T23F2.2, Y43F8C.3, klp-4, rpi-2, T28D6.4, vab-10, F54C8.6, unc-44, akap-1, camt-1, atgp-1, tom-1, ilcr-1,
plx-1, Y39G10AR.11, che-3, nhr-3, gpa-7, eat-6, slo-1, sad-1, ark-1, lad-2, pde-4, C11E4.6, madd-2, unc-18, max-1, unc-43, unc-53, unc-73, syd-1, sup-37, nep-11, inx-1, nlr-1, dip-2, ptp-3,
Y54G2A.26, T13H5.1, syg-1, grk-2, K09F5.6, unc-70, gid-2, exc-7, rpm-1, vhp-1, clip-1, bam-2, dys-1, tln-1, toe-4, tpa-1, unc-9, par-1, rhgf-1, cpna-5, fln-2, unc-33, dkf-2, sipa-1, csnk-1,
sea-2, magi-1, jip-1, Y97E10AR.1, qui-1, Y97E10C.1, hlh-30, ldb-1, unc-7, egl-4, egl-19, unc-1, sma-9, rgs-6, gpb-1, mig-39, lin-14, rpy-1, olrn-1, ckr-2, lin-59, unc-51, feh-1, pkc-1, nrsn-1
